Organism: Rattus norvegicus
Source: Rat Genome Database disease ontology annotations
Evidence codes: ISO sequence orthology

Genes annotated directly (1):
- Dgke (diacylglycerol kinase epsilon): ISO from OMIM; ISO from ClinVar PMID:19329342

Disease: nephrotic syndrome type 7
A familial nephrotic syndrome characterized by onset in the first decade of life of progressive renal disease with proteinuria and membranoproliferative glomerulonephritis that has material basis in homozygous or compound heterozygous mutation in the DGKE gene on chromosome 17q22.
Identifier: DOID:0080388
Synonyms: Ig-mediated membranoproliferative glomerulonephritis; Ig-mediated MPGN; immunoglobulin-mediated membranoproliferative glomerulonephritis; immunoglobulin-mediated MPGN; nephrotic syndrome type 7, with membranoproliferative glomerulonephritis; NPHS7
Parent terms: is a autosomal recessive disease; is a familial nephrotic syndrome; is a membranoproliferative glomerulonephritis
